# P10.papa

Organism: Caenorhabditis elegans
Source: Alliance of Genome Resources curated wild-type expression

post-embryonic cell of pedigree P10.papa

Genes expressed here (1):
- mab-5 (Homeobox protein mab-5): (Nematoda Life Stage, immunohistochemistry) PMID:8103754

Identifier: WBbt:0007220
Parent terms: is a post-embryonic cell; is a hyp7 precursor cell
